# NCIH647 LUNG TenPx35

Organism: Homo sapiens
Source: Enrichr library CCLE Proteomics 2020
Set type: proteins with high abundance in a cell line or tissue by mass spectrometry
Resource: https://portals.broadinstitute.org/ccle

Genes (504):
CCDC154 UBBP4 C19orf47 RIN2 VAMP5 AKR1D1 MDGA1 IFT38 MAP1S ORAI1 AKR1B15 TMEM200A TTLL4 ADGRB1 MICAL2 PDZK1IP1 SAMD4B LACTB2 NRCAM PLEKHM1 CAPN2 PTGR1 RPS6 IL1R2 ZNF667
RAB23 SLC60A2 DNAJC1 PRSS57 ABCB5 TCEA2 CHPT1 AGO1 RPL6 INA PITRM1 ABCC1 SGIP1 OPA3 FCER2 KLHL9 AASDH TIE1 NLK FPR2 BDH2 ITPRIPL2 LCORL APH1B DDX43
IFT74 GALNT5 HENMT1 TOMM5 MIB2 ZFYVE28 HNRNPUL1 CEP120 CXCL8 PTPN22 NUP85 MANEA CDH5 FLYWCH1 TUBE1 RPL21 ZBTB38 PGM3 PLGRKT PLSCR4 TMEM268 ASPH B3GNT1 PVR MPPE1
TGFB1 NID2 MAP4K4 TBX15 BSCL2 LMTK3 VCPKMT TMED5 HTATIP2 NOL4 LARP7 GPD2 PIGG KMT2B NFS1 CFP GARRE1 NBPF1 LRIG1 TAF4B POFUT1 MOCOS SBNO2 LYRM4 TOR4A
CCDC71L PCDH12 NOL4L GAR1 UQCR10 METTL15 MYOF MRPL2 ROS1 FRMD3 ABHD13 SEC61A1 GTF2H3 SUGCT CLGN RPL13 C7 TLE3 RPL36AL SZT2 PHOX2B FOXD2 WDR20 PITPNM1 RAB27B
HPGDS NFE2L2 MYO9B EPHB2 BLTP2 SRBD1 SHISA4 SERPINB8 IFI44L DMBT1 PAPPA TMEM161A ZNF280C RIT1 SPTBN4 CDK17 TMEM70 SRXN1 SEC61B KLHL41 MGST3 CTC1 POLDIP2 LYPD6B AMIGO2
SLC39A8 RMDN1 CHTOP CLPB ACSL3 SEC22B AGTRAP BCL3 PGD SLC30A1 MT-CO1 ANTXR1 KLHL27 MIGA1 GCLC H6PD CFLAR IDNK MAP9 CLK2 HM13 HACL1 WDR62 AHR PDE3A
CXCL6 SUPT5H CABLES2 KCTD21 ABCA5 GOLT1B HYI NR0B1 SREBF1 CDH19 RASAL2 C10orf71 SRPRA YIPF3 OCIAD2 PAH FLI1 ROMO1 B9D1 SLC27A6 GALNT10 CYP1B1 MT-ND5 B9D2 LAPTM5
C9orf72 GYPA LURAP1L DPAGT1 COL7A1 AHCTF1 SHKBP1 MFF IFT172 ERCC2 CAMLG PAGE5 G6PD COLGALT1 PELP1 BZW1 CPNE1 KYNU LRWD1 FLOT2 RPUSD1 ANAPC1 PTPN12 SLC35A3 FZR1
MAP2 SLC18B1 GFPT2 PORCN MCM3AP UQCC1 FOCAD SELP NFIB TRAPPC14 TMTC3 CYP4F12 RDH10 CLDN11 FMNL1 TLCD1 SIPA1L3 SLC7A11 MGST1 MCTP2 NAMPT SENP3 SIPA1L1 STX1A MYH7B
ASB7 EPSTI1 LIPH VRK2 RELB TFPI TNFRSF6B UBTD2 ENG SIX5 SLC35A5 LPAR1 TPCN1 SAA2 CXCL3 TIMM50 LRP4 ORMDL1 LRRC8A DERL2 GLT8D2 MMP11 HELZ2 PLEKHG5 ME1
BAG2 TUSC1 ABCA12 CXCL1 SLC27A1 TMEM164 DYNC2LI1 STON1 TYSND1 MT2A MMRN2 ZC3H12A AKR1C3 SAMD11 LIMCH1 DHX35 USE1 TNFRSF21 CCNT2 SLC30A5 VSIG10 NDUFA13 ITGA2 KIAA0753 RBX1
YIPF6 FAM167A IL1B PEX3 KCNB1 NUS1 NTHL1 ZNF841 CDC42BPB TMEM163 NDUFB4 MUC5AC SIX2 CALHM5 LYPLAL1 DXO MAPK10 CCDC61 LIG4 RGMB E2F7 RGL2 TTC8 RHBDD1 RABAC1
TXNRD1 INTS6 ALDH2 WDSUB1 CUTC CYP4F11 CCNB3 CARD6 YIPF5 PIBF1 KCTD16 ZNF839 ANAPC10 ZNF260 FBXL15 RANBP2 WRNIP1 GTPBP3 MAP3K9 MANBAL KLF1 POU2F2 ALDH3A2 PLBD1 PPP2R1B
MOV10 TNIP3 FAM135A QPCTL DHDDS DNAJB6 STEAP1 PLXND1 B3GALT6 ZNF749 CDC23 PNKD GSR TRIM16 ANTXR2 TKT MPIG6B LEMD2 ADAM28 ZNF697 CELF1 GPX8 NT5E IGFBP4 DUS4L
GAS2L1 TVP23C ULK1 NR2F6 OGFRL1 AFAP1 CDC27 SYMPK RPL4 ZNF512B EPHX1 GCNT2 CXCL5 TMEM87B NDUFB2 SH2B3 COQ8B VGLL3 THNSL1 TNFAIP1 SRPK1 MRPS14 LRRC41 CEACAM6 SPATA20
SIN3B BCAR3 UXT BRPF3 PON3 ZNF302 SLC25A12 NQO1 CSRP1 PARVB CCL20 B4GALT6 NUDT19 WNT5A SSR3 RNF5 RPL10 ALDH3A1 RAI14 CREB3L1 DOCK4 KCNH7 RPL14 LIPG ZDBF2
EVA1B ERLEC1 RER1 DMAC2 DESI2 ABCC2 NPC1L1 RALA YIF1B DSE ACO1 CACNA2D1 ASB1 NUP107 CCNDBP1 SELL ANGPTL3 IFT56 PTK2 ACTN4 TSPYL5 CAPZB SH3GL3 ASF1A ANKZF1
FOSB ZCCHC2 LSM10 SEPTIN4 ABCG1 RGPD5 VNN1 CTAGE15 TRIP11 IRAK3 BCS1L LIN9 BMAL2 S100A1 PDLIM7 RUNX3 SPECC1L GCLM GRAMD1B MBD1 FOXD3 PEX26 RPS24 DMWD OSBPL7
UGDH TANC2 UPK2 RAB31 ZFPL1 NDUFC1 FLNB AKR1C1 DEAF1 PGK2 HTRA3 IFT80 NBEAL1 ADAMTS5 SRPRB SERPINB5 RSAD1 PTGS2 RPL23A FLOT1 RAB4B PID1 RSAD2 CES1 FICD
TRIML2 AR ZMYM1 IBTK
